Organism: Homo sapiens
Source: GenCC gene-disease validity submissions

Genes (1):
- COL7A1 (collagen type VII alpha 1 chain): supportive (autosomal recessive, Orphanet)

Disease: recessive dystrophic epidermolysis bullosa-generalized other
Identifier: MONDO:0019522
